Organism: Mus musculus (genes given as human orthologs)
Source: Harmonizome dataset ChEA Transcription Factor Binding Site Profiles
Set type: transcription factor binding site profile
Association: gene-transcription factor binding site profile associations from low-throughput or high-throughput transcription factor functional studies
Measurement: association by data aggregation

Genes (36):
- AIG1 (androgen induced 1)
- BCL3 (BCL3 transcription coactivator)
- CCDC59 (coiled-coil domain containing 59)
- CCNI (cyclin I)
- CEBPA (CCAAT enhancer binding protein alpha)
- CHD9 (chromodomain helicase DNA binding protein 9)
- CHLSN (cholesin)
- CRIP1 (cysteine rich protein 1)
- CRY1 (cryptochrome circadian regulator 1)
- CSRP2 (cysteine and glycine rich protein 2)
- DIP2C (DIP2 acetate--CoA ligase C (putative))
- DSEL (dermatan sulfate epimerase like)
- DUSP18 (dual specificity phosphatase 18)
- EAPP (E2F associated phosphoprotein)
- EPS15 (epidermal growth factor receptor pathway substrate 15)
- MCM3 (minichromosome maintenance complex component 3)
- MRPS2 (mitochondrial ribosomal protein S2)
- NBAS (NBAS subunit of NRZ tethering complex)
- PDE4D (phosphodiesterase 4D)
- PIK3R1 (phosphoinositide-3-kinase regulatory subunit 1)
- PPP1R12A (protein phosphatase 1 regulatory subunit 12A)
- PPP1R3B (protein phosphatase 1 regulatory subunit 3B)
- PSMB6 (proteasome 20S subunit beta 6)
- RIN3 (Ras and Rab interactor 3)
- RPTOR (regulatory associated protein of MTOR complex 1)
- SCARB1 (scavenger receptor class B member 1)
- SCYL2 (SCY1 like pseudokinase 2)
- SEMA4C (semaphorin 4C)
- SH3BP4 (SH3 domain binding protein 4)
- SOCS3 (suppressor of cytokine signaling 3)
- STAT3 (signal transducer and activator of transcription 3)
- TOR4A (torsin family 4 member A)
- TUT1 (terminal uridylyl transferase 1, U6 snRNA-specific)
- USP32 (ubiquitin specific peptidase 32)
- VMP1 (vacuole membrane protein 1)
- ZNF496 (zinc finger protein 496)

Gene set: STAT3-22323479-MACROPHAGE-MOUSE
Study: PMID:22323479
